ubiquitin-dependent protein catabolic process (GO:0006511) (part 1 of 2)
Homo sapiens, miEAA, GO Annotations indirect mature

microRNAs (1846):
hsa-miR-548ao-3p, hsa-miR-3978, hsa-miR-4665-5p, hsa-miR-3175, hsa-miR-134-5p, hsa-miR-153-3p, hsa-miR-1258, hsa-miR-7-5p, hsa-miR-4633-3p, hsa-miR-567, hsa-miR-6777-3p, hsa-miR-548az-3p, hsa-miR-22-3p, hsa-miR-2682-5p, hsa-miR-30b-3p, hsa-miR-4442, hsa-miR-4673, hsa-miR-450b-3p, hsa-miR-4465, hsa-miR-599, hsa-miR-5187-3p, hsa-miR-6769a-5p, hsa-miR-5002-5p, hsa-miR-892c-3p, hsa-miR-142-5p,
hsa-miR-507, hsa-miR-7853-5p, hsa-miR-4732-5p, hsa-miR-651-3p, hsa-miR-6858-5p, hsa-miR-4451, hsa-miR-1228-5p, hsa-miR-6890-3p, hsa-miR-4799-5p, hsa-miR-4722-5p, hsa-miR-7114-3p, hsa-miR-1247-3p, hsa-miR-759, hsa-miR-1252-3p, hsa-miR-4259, hsa-miR-361-3p, hsa-miR-548ae-3p, hsa-miR-4330, hsa-miR-1912-3p, hsa-miR-548e-5p, hsa-miR-1287-3p, hsa-miR-155-3p, hsa-miR-6779-5p, hsa-miR-299-5p, hsa-miR-6862-3p,
hsa-miR-4477a, hsa-miR-338-3p, hsa-miR-6861-5p, hsa-miR-548au-3p, hsa-miR-660-3p, hsa-miR-500a-5p, hsa-miR-922, hsa-miR-452-3p, hsa-miR-6822-5p, hsa-miR-548aw, hsa-miR-548z, hsa-miR-651-5p, hsa-miR-3617-3p, hsa-miR-92b-3p, hsa-miR-6890-5p, hsa-miR-6754-5p, hsa-miR-5088-3p, hsa-miR-143-3p, hsa-miR-4533, hsa-miR-4720-5p, hsa-miR-6775-3p, hsa-miR-3185, hsa-miR-302c-3p, hsa-miR-568, hsa-miR-3179,
hsa-miR-764, hsa-miR-4453, hsa-miR-320a-3p, hsa-miR-6504-3p, hsa-miR-4668-3p, hsa-miR-3188, hsa-miR-652-3p, hsa-miR-1305, hsa-miR-181d-3p, hsa-miR-216b-5p, hsa-miR-4470, hsa-miR-6127, hsa-miR-19a-5p, hsa-miR-942-5p, hsa-miR-3646, hsa-miR-8073, hsa-miR-3074-3p, hsa-miR-3613-5p, hsa-miR-33a-5p, hsa-miR-6757-5p, hsa-miR-4288, hsa-miR-519a-3p, hsa-miR-196a-3p, hsa-miR-1237-5p, hsa-miR-4685-3p,
hsa-miR-491-5p, hsa-let-7b-3p, hsa-miR-4802-3p, hsa-miR-7155-5p, hsa-miR-4701-5p, hsa-miR-518c-3p, hsa-miR-181b-5p, hsa-miR-6835-5p, hsa-miR-4646-5p, hsa-miR-4314, hsa-miR-501-3p, hsa-miR-1224-5p, hsa-miR-5000-3p, hsa-miR-19b-2-5p, hsa-miR-3155a, hsa-miR-6881-5p, hsa-miR-548bb-5p, hsa-miR-342-3p, hsa-miR-6812-3p, hsa-miR-372-5p, hsa-miR-4280, hsa-miR-1295b-5p, hsa-miR-4789-5p, hsa-miR-3934-3p, hsa-miR-6836-5p,
hsa-miR-1285-3p, hsa-miR-3920, hsa-miR-4728-5p, hsa-miR-624-5p, hsa-miR-3202, hsa-miR-6500-5p, hsa-miR-6771-5p, hsa-miR-548ay-5p, hsa-miR-5700, hsa-miR-205-5p, hsa-miR-6743-5p, hsa-miR-3688-5p, hsa-miR-4785, hsa-miR-4540, hsa-miR-7158-3p, hsa-miR-508-3p, hsa-miR-665, hsa-miR-6515-5p, hsa-miR-643, hsa-miR-6852-3p, hsa-miR-195-3p, hsa-miR-6787-3p, hsa-miR-3921, hsa-miR-525-3p, hsa-miR-7111-5p,
hsa-miR-3622b-5p, hsa-miR-548c-3p, hsa-miR-5696, hsa-miR-6867-3p, hsa-miR-548g-5p, hsa-miR-630, hsa-miR-4467, hsa-miR-4446-5p, hsa-miR-548aj-5p, hsa-miR-4474-5p, hsa-miR-205-3p, hsa-miR-204-3p, hsa-miR-3665, hsa-miR-208b-5p, hsa-miR-6794-5p, hsa-miR-125a-3p, hsa-miR-300, hsa-miR-5003-3p, hsa-miR-4795-5p, hsa-miR-6513-5p, hsa-miR-20b-5p, hsa-miR-6829-3p, hsa-miR-296-3p, hsa-miR-637, hsa-miR-486-5p,
hsa-miR-548bb-3p, hsa-miR-6776-5p, hsa-miR-548a-3p, hsa-miR-5000-5p, hsa-miR-615-5p, hsa-miR-1283, hsa-miR-193a-5p, hsa-miR-449c-5p, hsa-miR-554, hsa-miR-3667-3p, hsa-miR-1185-1-3p, hsa-miR-455-5p, hsa-miR-4697-3p, hsa-miR-4454, hsa-miR-4297, hsa-miR-6778-3p, hsa-miR-6784-5p, hsa-miR-8057, hsa-miR-128-1-5p, hsa-miR-940, hsa-miR-4278, hsa-miR-6871-5p, hsa-miR-508-5p, hsa-miR-625-5p, hsa-miR-6885-3p,
hsa-miR-130b-5p, hsa-miR-499b-5p, hsa-let-7a-2-3p, hsa-miR-3190-5p, hsa-miR-8064, hsa-miR-6881-3p, hsa-miR-6735-3p, hsa-miR-6855-5p, hsa-miR-4471, hsa-miR-4680-5p, hsa-miR-5692b, hsa-miR-941, hsa-miR-3152-3p, hsa-miR-4651, hsa-miR-548ay-3p, hsa-miR-5011-3p, hsa-miR-571, hsa-miR-135b-3p, hsa-miR-6854-5p, hsa-miR-8069, hsa-miR-7705, hsa-miR-5590-3p, hsa-miR-5694, hsa-miR-4660, hsa-miR-374a-3p,
hsa-miR-26a-5p, hsa-miR-4428, hsa-miR-1203, hsa-miR-16-5p, hsa-miR-4422, hsa-miR-337-5p, hsa-miR-4444, hsa-miR-26b-3p, hsa-miR-3156-5p, hsa-miR-125b-2-3p, hsa-miR-3117-3p, hsa-miR-6879-3p, hsa-miR-1260a, hsa-miR-6815-3p, hsa-miR-374b-3p, hsa-miR-654-3p, hsa-miR-4316, hsa-miR-302b-3p, hsa-miR-6892-3p, hsa-miR-6820-5p, hsa-miR-4746-3p, hsa-miR-7856-5p, hsa-miR-615-3p, hsa-miR-4508, hsa-miR-1915-3p,
hsa-miR-503-5p, hsa-miR-1236-3p, hsa-miR-4509, hsa-miR-7854-3p, hsa-miR-3170, hsa-miR-5708, hsa-miR-4793-3p, hsa-miR-1229-3p, hsa-miR-548a-5p, hsa-miR-4443, hsa-miR-7113-3p, hsa-miR-7843-5p, hsa-miR-100-3p, hsa-miR-6823-5p, hsa-miR-5584-5p, hsa-miR-7-1-3p, hsa-miR-4534, hsa-miR-3157-3p, hsa-miR-5581-3p, hsa-miR-8076, hsa-miR-595, hsa-miR-802, hsa-miR-488-3p, hsa-miR-330-3p, hsa-miR-4784,
hsa-miR-20a-3p, hsa-miR-503-3p, hsa-miR-133a-5p, hsa-miR-3149, hsa-miR-520b-3p, hsa-miR-548ar-3p, hsa-miR-887-5p, hsa-miR-3935, hsa-miR-6857-3p, hsa-miR-3178, hsa-miR-130a-3p, hsa-miR-490-5p, hsa-miR-147a, hsa-miR-6832-5p, hsa-miR-5008-5p, hsa-miR-6773-5p, hsa-miR-4513, hsa-miR-3926, hsa-miR-877-3p, hsa-miR-432-5p, hsa-miR-1827, hsa-miR-500b-5p, hsa-miR-570-3p, hsa-miR-4272, hsa-miR-211-5p,
hsa-miR-6882-5p, hsa-miR-6859-5p, hsa-miR-1267, hsa-miR-3681-3p, hsa-miR-6806-5p, hsa-miR-4286, hsa-miR-1205, hsa-miR-548g-3p, hsa-miR-6129, hsa-miR-5092, hsa-miR-30d-3p, hsa-miR-504-3p, hsa-miR-518c-5p, hsa-miR-19a-3p, hsa-miR-6744-5p, hsa-miR-518a-3p, hsa-miR-4662b, hsa-miR-6516-3p, hsa-miR-4292, hsa-miR-4803, hsa-miR-4269, hsa-miR-3671, hsa-miR-7157-3p, hsa-miR-4524a-5p, hsa-miR-4498,
hsa-miR-4319, hsa-miR-8075, hsa-miR-362-5p, hsa-miR-4433b-3p, hsa-miR-1178-3p, hsa-miR-6509-5p, hsa-miR-532-5p, hsa-miR-1275, hsa-miR-4705, hsa-miR-4271, hsa-miR-4725-5p, hsa-let-7f-2-3p, hsa-miR-6078, hsa-miR-1268b, hsa-miR-1273h-5p, hsa-miR-6796-3p, hsa-miR-4294, hsa-miR-520g-3p, hsa-miR-544b, hsa-miR-130b-3p, hsa-miR-1185-5p, hsa-miR-497-3p, hsa-miR-1268a, hsa-miR-378a-5p, hsa-miR-4438,
hsa-miR-4310, hsa-miR-1343-5p, hsa-miR-142-3p, hsa-miR-548v, hsa-miR-3667-5p, hsa-miR-655-3p, hsa-miR-3682-3p, hsa-miR-449b-3p, hsa-miR-382-5p, hsa-miR-367-5p, hsa-miR-92b-5p, hsa-miR-212-5p, hsa-miR-216a-5p, hsa-miR-5582-3p, hsa-miR-29c-3p, hsa-miR-6768-5p, hsa-miR-548as-3p, hsa-miR-6876-5p, hsa-miR-186-5p, hsa-miR-4476, hsa-miR-944, hsa-miR-505-5p, hsa-miR-556-5p, hsa-miR-3689d, hsa-miR-541-3p,
hsa-miR-4772-5p, hsa-miR-511-3p, hsa-miR-499a-3p, hsa-miR-3120-3p, hsa-miR-2114-5p, hsa-miR-612, hsa-miR-6747-3p, hsa-miR-623, hsa-miR-4644, hsa-miR-6868-3p, hsa-miR-192-3p, hsa-miR-3529-5p, hsa-miR-655-5p, hsa-miR-1288-5p, hsa-miR-6818-5p, hsa-miR-429, hsa-miR-4650-3p, hsa-miR-3158-3p, hsa-miR-6884-5p, hsa-miR-5693, hsa-miR-6790-3p, hsa-miR-2115-3p, hsa-miR-541-5p, hsa-miR-155-5p, hsa-miR-4464,
hsa-miR-1272, hsa-miR-7849-3p, hsa-miR-6810-3p, hsa-miR-6514-5p, hsa-miR-8085, hsa-miR-647, hsa-miR-1202, hsa-miR-365b-5p, hsa-miR-4460, hsa-miR-6826-5p, hsa-miR-4456, hsa-miR-103a-3p, hsa-miR-3122, hsa-miR-6846-3p, hsa-miR-4307, hsa-miR-3689a-3p, hsa-miR-3915, hsa-miR-4649-5p, hsa-miR-181c-5p, hsa-miR-324-5p, hsa-miR-6748-3p, hsa-miR-335-3p, hsa-miR-509-5p, hsa-miR-6786-3p, hsa-miR-4688,
hsa-miR-6816-5p, hsa-miR-6785-5p, hsa-miR-548am-5p, hsa-miR-765, hsa-miR-3184-5p, hsa-miR-6789-3p, hsa-miR-491-3p, hsa-miR-6888-5p, hsa-miR-6875-3p, hsa-miR-7159-5p, hsa-miR-6828-5p, hsa-miR-6793-5p, hsa-miR-4770, hsa-miR-423-5p, hsa-miR-4478, hsa-miR-3159, hsa-miR-2278, hsa-miR-760, hsa-miR-1253, hsa-miR-3668, hsa-miR-4477b, hsa-miR-5010-3p, hsa-miR-4312, hsa-miR-1270, hsa-miR-8052,
hsa-miR-376b-3p, hsa-miR-374c-5p, hsa-miR-6809-5p, hsa-miR-524-5p, hsa-miR-3191-3p, hsa-miR-6838-3p, hsa-miR-4430, hsa-miR-3200-3p, hsa-miR-3686, hsa-miR-4711-3p, hsa-miR-6853-5p, hsa-miR-6794-3p, hsa-miR-4648, hsa-miR-4323, hsa-miR-1206, hsa-miR-3136-3p, hsa-miR-5680, hsa-miR-125b-5p, hsa-miR-6742-5p, hsa-miR-6791-3p, hsa-miR-548f-5p, hsa-miR-1303, hsa-miR-4291, hsa-miR-5692a, hsa-miR-664a-5p,
hsa-miR-1233-5p, hsa-miR-582-5p, hsa-miR-4510, hsa-miR-6715b-3p, hsa-miR-4728-3p, hsa-miR-6508-5p, hsa-miR-515-3p, hsa-miR-935, hsa-miR-591, hsa-miR-3144-5p, hsa-miR-7848-3p, hsa-miR-373-5p, hsa-miR-573, hsa-miR-3187-3p, hsa-miR-6789-5p, hsa-miR-4763-3p, hsa-miR-548i, hsa-miR-708-3p, hsa-miR-5588-5p, hsa-miR-3120-5p, hsa-miR-548l, hsa-miR-1-3p, hsa-miR-4254, hsa-miR-4729, hsa-miR-3126-5p,
hsa-miR-873-5p, hsa-miR-6886-3p, hsa-miR-520a-3p, hsa-miR-21-3p, hsa-miR-769-3p, hsa-miR-938, hsa-miR-1323, hsa-miR-6791-5p, hsa-miR-1227-5p, hsa-miR-6883-3p, hsa-miR-4745-5p, hsa-miR-6870-3p, hsa-miR-6751-5p, hsa-miR-324-3p, hsa-miR-548ap-5p, hsa-miR-181a-5p, hsa-miR-137-3p, hsa-miR-182-5p, hsa-miR-6867-5p, hsa-miR-3160-3p, hsa-miR-4797-5p, hsa-miR-601, hsa-miR-218-2-3p, hsa-miR-6874-5p, hsa-miR-454-3p,
hsa-miR-27a-3p, hsa-miR-132-3p, hsa-miR-3166, hsa-miR-1324, hsa-miR-212-3p, hsa-miR-4473, hsa-miR-605-5p, hsa-miR-520f-5p, hsa-miR-3161, hsa-miR-183-5p, hsa-miR-1266-3p, hsa-miR-6857-5p, hsa-miR-9-3p, hsa-miR-548w, hsa-miR-106b-5p, hsa-miR-3153, hsa-miR-4789-3p, hsa-miR-4738-5p, hsa-miR-26b-5p, hsa-miR-6074, hsa-miR-6511b-5p, hsa-miR-16-1-3p, hsa-miR-6722-5p, hsa-miR-514a-5p, hsa-miR-6889-5p,
hsa-miR-1286, hsa-miR-4709-5p, hsa-miR-520g-5p, hsa-miR-4719, hsa-miR-6851-5p, hsa-miR-5010-5p, hsa-miR-1301-3p, hsa-miR-1289, hsa-miR-580-3p, hsa-miR-4667-5p, hsa-miR-7161-3p, hsa-miR-186-3p, hsa-miR-4446-3p, hsa-miR-3714, hsa-miR-520c-3p, hsa-miR-6509-3p, hsa-miR-181d-5p, hsa-miR-4710, hsa-miR-127-3p, hsa-miR-5697, hsa-miR-6756-3p, hsa-miR-544a, hsa-miR-4287, hsa-miR-208a-3p, hsa-miR-6833-3p,
hsa-miR-3146, hsa-miR-3187-5p, hsa-miR-558, hsa-miR-6734-3p, hsa-miR-1260b, hsa-miR-6724-5p, hsa-miR-3974, hsa-miR-320c, hsa-miR-6776-3p, hsa-miR-6779-3p, hsa-miR-1265, hsa-miR-6848-3p, hsa-miR-6750-3p, hsa-miR-1296-5p, hsa-miR-4733-5p, hsa-miR-6844, hsa-miR-449a, hsa-miR-4436a, hsa-miR-335-5p, hsa-miR-6081, hsa-miR-4776-5p, hsa-miR-2467-5p, hsa-miR-3934-5p, hsa-miR-593-3p, hsa-miR-7851-3p,
hsa-miR-3162-3p, hsa-miR-4696, hsa-miR-3606-3p, hsa-miR-650, hsa-miR-4693-3p, hsa-miR-4526, hsa-miR-562, hsa-miR-874-3p, hsa-miR-5701, hsa-miR-4799-3p, hsa-miR-6500-3p, hsa-miR-6811-3p, hsa-miR-4782-5p, hsa-miR-576-3p, hsa-miR-658, hsa-miR-492, hsa-miR-3193, hsa-miR-3163, hsa-miR-6765-3p, hsa-miR-5690, hsa-miR-4659a-3p, hsa-miR-522-3p, hsa-miR-6880-3p, hsa-miR-509-3p, hsa-miR-6864-5p,
hsa-miR-4491, hsa-miR-6891-3p, hsa-miR-2276-3p, hsa-miR-593-5p, hsa-miR-224-5p, hsa-miR-6765-5p, hsa-miR-4485-3p, hsa-miR-628-3p, hsa-miR-3973, hsa-miR-374a-5p, hsa-miR-4755-3p, hsa-miR-4657, hsa-miR-124-3p, hsa-miR-10b-5p, hsa-miR-6841-3p, hsa-miR-548ab, hsa-miR-744-3p, hsa-miR-4429, hsa-miR-6085, hsa-miR-5191, hsa-miR-6737-3p, hsa-miR-4715-3p, hsa-miR-4642, hsa-miR-548o-5p, hsa-miR-891a-3p,
hsa-miR-296-5p, hsa-miR-4666b, hsa-miR-181a-2-3p, hsa-miR-6766-5p, hsa-miR-511-5p, hsa-miR-3664-3p, hsa-miR-3689b-3p, hsa-miR-548as-5p, hsa-miR-223-3p, hsa-miR-6836-3p, hsa-miR-548b-3p, hsa-miR-6808-3p, hsa-miR-30a-5p, hsa-miR-379-3p, hsa-miR-7855-5p, hsa-miR-4436b-3p, hsa-miR-4700-5p, hsa-miR-7107-5p, hsa-miR-4764-5p, hsa-miR-3148, hsa-miR-3182, hsa-miR-4645-3p, hsa-miR-1292-3p, hsa-miR-6854-3p, hsa-miR-663b,
hsa-miR-3605-5p, hsa-miR-5589-5p, hsa-miR-4275, hsa-miR-942-3p, hsa-miR-3678-3p, hsa-miR-3925-5p, hsa-miR-1234-3p, hsa-miR-376b-5p, hsa-miR-3180, hsa-miR-6501-5p, hsa-miR-891b, hsa-miR-7844-5p, hsa-miR-7159-3p, hsa-miR-3145-5p, hsa-miR-30c-2-3p, hsa-miR-487b-3p, hsa-miR-6797-3p, hsa-miR-514a-3p, hsa-miR-6715a-3p, hsa-miR-5587-5p, hsa-miR-892c-5p, hsa-miR-3976, hsa-miR-675-3p, hsa-miR-4311, hsa-miR-3616-3p,
hsa-miR-6783-5p, hsa-miR-3156-3p, hsa-miR-3661, hsa-miR-6721-5p, hsa-miR-194-3p, hsa-miR-6761-3p, hsa-miR-4301, hsa-miR-4262, hsa-miR-3140-3p, hsa-miR-8054, hsa-miR-920, hsa-miR-4699-5p, hsa-miR-3913-5p, hsa-miR-138-5p, hsa-miR-3174, hsa-miR-4753-3p, hsa-miR-664b-3p, hsa-miR-659-3p, hsa-miR-548at-5p, hsa-miR-885-3p, hsa-miR-4433a-5p, hsa-miR-877-5p, hsa-miR-10b-3p, hsa-miR-4500, hsa-miR-625-3p,
hsa-miR-7703, hsa-miR-8055, hsa-miR-6749-3p, hsa-miR-187-5p, hsa-miR-654-5p, hsa-miR-548aq-3p, hsa-miR-185-3p, hsa-miR-4496, hsa-miR-138-2-3p, hsa-miR-6515-3p, hsa-miR-1256, hsa-miR-4433a-3p, hsa-miR-6076, hsa-miR-6879-5p, hsa-miR-381-3p, hsa-miR-4322, hsa-miR-3613-3p, hsa-miR-15b-3p, hsa-miR-323a-3p, hsa-miR-1293, hsa-miR-2115-5p, hsa-miR-642a-3p, hsa-miR-520d-3p, hsa-miR-29a-3p, hsa-miR-371b-3p,
hsa-miR-371b-5p, hsa-miR-2467-3p, hsa-miR-576-5p, hsa-miR-550a-3-5p, hsa-miR-4521, hsa-miR-320d, hsa-miR-584-3p, hsa-miR-4485-5p, hsa-miR-4725-3p, hsa-miR-632, hsa-miR-30c-5p, hsa-miR-1307-3p, hsa-miR-600, hsa-miR-4662a-5p, hsa-miR-4757-5p, hsa-miR-6759-3p, hsa-miR-3663-5p, hsa-miR-301a-3p, hsa-miR-199a-5p, hsa-miR-4434, hsa-miR-6733-5p, hsa-miR-3666, hsa-miR-6750-5p, hsa-miR-373-3p, hsa-miR-545-5p,
hsa-miR-548ae-5p, hsa-miR-3928-5p, hsa-miR-8068, hsa-miR-2682-3p, hsa-miR-93-3p, hsa-miR-670-5p, hsa-miR-1322, hsa-miR-509-3-5p, hsa-miR-1227-3p, hsa-miR-589-5p, hsa-miR-6877-3p, hsa-miR-5186, hsa-miR-550a-3p, hsa-miR-23b-3p, hsa-miR-183-3p, hsa-miR-6892-5p, hsa-miR-4756-5p, hsa-miR-5586-3p, hsa-miR-5591-3p, hsa-miR-452-5p, hsa-miR-6736-3p, hsa-miR-3196, hsa-miR-602, hsa-miR-4641, hsa-miR-3606-5p,
hsa-miR-4439, hsa-miR-6807-5p, hsa-miR-3913-3p, hsa-miR-4695-3p, hsa-miR-5572, hsa-miR-4426, hsa-miR-4645-5p, hsa-miR-1271-3p, hsa-miR-4713-3p, hsa-miR-1207-3p, hsa-miR-6845-3p, hsa-miR-4775, hsa-miR-4638-5p, hsa-miR-4740-5p, hsa-miR-203b-5p, hsa-miR-4793-5p, hsa-miR-6782-5p, hsa-miR-4522, hsa-miR-6835-3p, hsa-miR-6736-5p, hsa-miR-671-5p, hsa-miR-646, hsa-miR-31-5p, hsa-miR-4539, hsa-miR-3121-3p,
hsa-miR-371a-5p, hsa-miR-6806-3p, hsa-miR-585-3p, hsa-miR-4530, hsa-miR-7162-3p, hsa-miR-4790-3p, hsa-miR-500b-3p, hsa-miR-500a-3p, hsa-miR-6814-5p, hsa-miR-19b-1-5p, hsa-miR-6847-5p, hsa-miR-450a-1-3p, hsa-miR-450a-2-3p, hsa-miR-1248, hsa-miR-30d-5p, hsa-miR-4643, hsa-miR-550b-3p, hsa-miR-17-3p, hsa-miR-621, hsa-miR-6760-5p, hsa-miR-4535, hsa-miR-4666a-3p, hsa-miR-7157-5p, hsa-miR-499b-3p, hsa-miR-6870-5p,
hsa-miR-638, hsa-miR-3150b-3p, hsa-miR-483-5p, hsa-miR-569, hsa-miR-133a-3p, hsa-miR-3928-3p, hsa-miR-4671-3p, hsa-miR-1250-3p, hsa-miR-140-5p, hsa-miR-3180-3p, hsa-miR-424-3p, hsa-miR-6752-5p, hsa-miR-4646-3p, hsa-miR-4683, hsa-miR-1910-3p, hsa-miR-1249-5p, hsa-miR-383-3p, hsa-miR-661, hsa-miR-4691-3p, hsa-miR-6846-5p, hsa-miR-6864-3p, hsa-miR-4768-5p, hsa-miR-516a-3p, hsa-miR-516b-3p, hsa-miR-4447,
hsa-miR-4726-5p, hsa-miR-5006-5p, hsa-miR-193b-3p, hsa-miR-6849-3p, hsa-miR-7156-3p, hsa-miR-411-3p, hsa-miR-6808-5p, hsa-miR-7153-5p, hsa-miR-1185-2-3p, hsa-miR-3129-3p, hsa-miR-6895-5p, hsa-miR-4760-5p, hsa-miR-513a-3p, hsa-miR-3160-5p, hsa-miR-4802-5p, hsa-miR-532-3p, hsa-miR-3616-5p, hsa-miR-6764-5p, hsa-miR-128-3p, hsa-miR-15b-5p, hsa-miR-146a-5p, hsa-miR-1182, hsa-miR-196a-5p, hsa-miR-369-3p, hsa-miR-580-5p,
hsa-miR-30c-1-3p, hsa-miR-519c-3p, hsa-miR-889-3p, hsa-miR-193a-3p, hsa-miR-5695, hsa-miR-4713-5p, hsa-miR-642a-5p, hsa-miR-219b-5p, hsa-miR-557, hsa-miR-483-3p, hsa-miR-4296, hsa-miR-4777-5p, hsa-miR-548aq-5p, hsa-miR-1197, hsa-miR-4667-3p, hsa-miR-4668-5p, hsa-miR-4258, hsa-miR-3925-3p, hsa-miR-4284, hsa-miR-200c-3p, hsa-miR-4776-3p, hsa-miR-5004-5p, hsa-miR-517-5p, hsa-miR-3612, hsa-miR-4681
